Organism: Mus musculus
Source: Enrichr library Allen Brain Atlas
Set type: genes expressed above or below the brain average in a brain structure
Resource: http://www.brain-map.org/

Up-regulated or higher (301):
Grp, A2ml1, Abcc12, Acadl, Adipor1, Aff4, Aida, AKR1C3, Aktip, Alg10, Alg2, Alkbh6, Amigo2, Amigo3, Arhgap5, Arl10, Asb4, Atp11a, Atp2a3, Bbs2, Bean1, Best1, Bnc2, Btbd2, Btnl9,
C10ORF76, C11ORF53, C15ORF39, C19ORF81, C21ORF2, C5ORF15, C5ORF63, C9ORF89, Calcb, Calcr, Casq2, Cbfb, Cbll1, Cbx1, Ccdc61, Ccr2, Cd209a, Cdkl1, Cep295nl, Cfl2, Chn2, Chst8, Cidec, Cldn16, Cldn23,
Clpb, Coxfa4l2, Crebl2, Crygb, Crygn, Ctse, Cxxc4, Cygb, Cyth4, Dbh, Dcaf15, Degs1, Dgcr2, Dnajc12, Dnase1, Dnm3, Dnttip1, Dock11, Dock6, Drd5, Dtwd2, DYNLT1, Edem3, Efna2, Emx2,
En1, Enpp4, Entpd1, Ephb1, Exosc1, Eya3, Fastkd1, Fchsd2, Fen1, Fgd1, Fignl1, Flii, Fndc7, Fto, Fyttd1, Gadd45gip1, Galm, Galnt12, Gdf10, Gdpd1, Gjd3, Glb1, Glra3, Gmpr, Gnai2,
Gng13, Gpc5, Gsdmd, Gsdme, Gtpbp4, Hat1, Heatr5a, Hectd3, Hmgcll1, Hnf4g, Hnrnpr, Hoxa6, Hoxc8, Hpse, Ift122, Il12a, Insc, Iqcb1, Irx4, Isl1, Itga8, Jag2, Jak1, Kcnb2, Kcnj1,
Kcnk5, KIAA0430, KIAA1024L, Klhl1, Klhl14, Klk14, Kpna7, Krt14, Lats1, Leng1, Lhfpl1, Lilrb4a, Lims1, LOC101929469, Lpcat1, Lpcat2, Lpcat3, Lrat, Lrguk, Lrrc10b, Lrrc24, Lrrtm2, Lrsam1, Lsm5, Mab21l1,
Maoa, Mapkbp1, Mcam, Mecp2, Med21, Mettl16, Mmp13, Mnx1, Mrpl10, Mrpl41, Msn, Mto1, Mybphl, Myo1e, Naxe, Ncam1, Neurod1, Neurog3, Nfatc2, Ngfr, Nhej1, Nhlh2, Nme2, Nod1, Nsd2,
Nup205, Nup37, Nxph4, Ogg1, Ovgp1, P2ry13, Parvb, Pax5, Pcbd1, Pcdhgc4, Pcgf5, Pcp2, Pcyox1l, Pgm1, Phf1, Phf8, Pik3ip1, Plekha3, Plpp4, Plxna1, Poglut1, Polg2, Rpa2, Polr2m, Pom121l2,
Ppef1, Prdm16, Prdx1, Prickle3, Prkn, Prop1, Pth1r, Ptk6, Ptov1, Ptx3, Pygl, Rac3, Rcan3, Rgs10, Rgs17, Rimklb, Ripor3, Rpain, Rpgrip1l, Rps18, Rps20, RPS4Y1, Rusc1, Ruvbl2, Rwdd2a,
Rxylt1, S100a13, S100a9, Sall1, Scamp1, Scgb3a1, Scgn, Scrib, Scrt2, Sema3c, Serf2, Sfxn1, Sfxn4, Sh2d6, Sh3tc1, Six6, Slc10a4, Slc15a4, Slc18a2, Slc20a2, Slc29a2, Slc4a4, Slc6a2, Slc7a6, Slc7a7,
Slc9a3, Smad9, Smarcal1, Sox5, Sp1, Spaca3, Spag11b, Spats1, Srp14, Stbd1, Stk17b, Styxl2, Sytl1, Tacr1, Tacr2, Tbc1d5, Me1, Tcp11x2, Tecta, Tmem117, Tmem132c, Tmem19, Tmem86b, Tmem8b, Trappc4,
Trhr, Trim36, Tsen15, Tspan12, Tspan6, Ttc23l, Tuft1, Tyms, Tysnd1, Ube2u, Ubfd1, Ugt1a6a, Usp34, Usp6nl, Usp9x, Vezf1, Vsx1, Washc4, Wdr59, Wnt4, Zcchc2, Zfp1, Zfp219, Zfp354b, Zik1,
ZNF780B

Down-regulated or lower (300):
Aadac, Acot8, Acvr1c, Adam21, ADH1C, Adm, Adpgk, Aknad1, Alg3, Alg9, Alpi, Alppl2, Ankrd22, Ankrd34a, Ano2, Anpep, Anxa13, Ap4m1, Apoc2, Arr3, Asb6, Atp8b3, Bcl2l2, Bet1, Bhmt,
Bnip2, Bspry, C10ORF62, C10ORF82, C11ORF24, C12ORF73, C14ORF79, C17ORF98, C19ORF25, C1d, C1ORF54, C1QTNF9B, C2, C3ORF52, C6ORF15, C9ORF40, Casp7, Casp8ap2, Ccdc182, Ccl22, Ccnb1, Ccnj, Ccs, Cd320, Cd53,
Cd86, Cd96, Cdc14b, Cdc42ep5, Cfb, Cib3, Cimap1c, Cinp, Cldn18, Cldn6, Clec4g, Cnmd, Cnot8, Col22a1, Crabp2, Cripto, Cryz, Cst11, Ctsh, Ctsk, Cwc15, Cwf19l1, Cxcl13, Cxcl17, Cyp26a1,
CYP3A5, Dennd10, Dera, Dhfr, Dnase2a, Dph3, Dpm3, Dpt, Duoxa1, Ebp, Ect2, Eddm3b, Eefsec, Egr4, Emcn, Enpp3, Epcam, Epsti1, Ern2, Fam76b, Fance, Farp2, Fbp2, Fbxo6, Fbxo8,
Fcer2a, Fcgr2b, Ftcd, Fxyd1, Galc, Gask1b, Gbp7, Gemin4, Glipr2, Gnpat, Golph3l, Gpr35, Gprasp3, Gpx8, Gtf3c5, Hao2, Hgfac, Hoxa7, Hrh4, Hs1bp3, Hsd17b2, Hsd3b7, Ifit1bl2, Il34, Itgam,
Itih1, Kcnh6, KIAA1751, Klhl21, Knl1, Krt84, Lag3, Lair1, Ldoc1, Limk1, Lmbrd1, Lmo7, LOC102723899, Lpar5, Lrp4, Lrrc40, Ltf, Ly96, Magt1, Maml3, Marchf1, Marchf3, Mb, Mbl2, Med27,
Med6, Med7, Mei1, Mettl22, Mfap2, Mfsd2b, Mgst1, Mical2, Mkln1, Mkrn1, Mmp21, Mgat1, Mogat2, Mpg, Mpzl2, Mrpl14, Mrps31, Pip, Mtfr1, Mthfs, Mtmr10, Myl6b, Myoz1, Mypn, Naa16,
Napepld, Nars2, Ndst2, Nemp1, Neurog2, Nop16, Npbwr1, Npm3, Nsun6, Nt5c, Nt5e, Nxph2, Olah, OR1L6, Or2t6, OR2T8, OR4C45, Or8d4, Pck1, Pdc, Peli1, Pgm2, Phospho2, Pigw, Pkd1l2,
Pkn2, Pkp4, Plek2, Plpp2, Polr3f, Pou4f3, Ppef2, Prdm9, Prps1l1, Psmb8, Rab27a, Rad51ap1, Rbm4b, Reg3g, Rfc4, Riok1, Rlbp1, Rmnd1, Rmnd5b, Rnf144b, Rnf185, Rnf2, Rnf40, Rpp40, Sardh,
Sds, Sec63, Serp1, Serpinb11, Spic, Sfxn2, Shmt1, Slc12a7, Slc16a5, Slc25a32, Slc2a9, Slc43a1, Slc44a3, Slc44a4, Slc66a1, Lat2, Smtnl2, Spata1, Srbd1, Srpk3, Srpx, Srsf11, Sspn, Surf6, Sypl2,
Tap2, Tapbpl, Tarm1, Tas2r146-ps1, Tbck, Tcl1, Terb1, Tex22, Tex28, Timm22, Tktl2, Tlr6, Tmem114, Tmem119, Tmem185b, Tmem245, Tmem79, Tnfaip2, Tnfaip8l1, Traf5, Tram2, Trib3, Trip13, Trpc7, Trpm6,
Tshz2, Twf2, Tyw1, Uchl5, Ucp2, Uggt2, UGT1A3, Uqcrq, Usp42, Vkorc1, Vma22, Vps16, Vps54, Wdr36, Wipf1, Xkr8, Zbtb33, Zcchc9, Zdhhc12, Zdhhc5, Zfp691, Zfp786, Zfp879, ZNF416, Zscan20

Gene set: intermediate stratum of the PBC
